# NONMMUG022106

Organism: Mus musculus
Source: miEAA, NPInter mature

microRNAs (2):
- mmu-miR-362-5p
- mmu-miR-329-3p
